Organism: Xenopus tropicalis
Source: Gene Ontology annotations
Aspect: biological process
Evidence codes: IEA electronic annotation

Genes annotated directly: acts upstream of or within, IEA (4):
- itih6 (inter-alpha-trypsin inhibitor heavy chain family member 6)
- itih2 (inter-alpha-trypsin inhibitor heavy chain 2)
- itih5 (inter-alpha-trypsin inhibitor heavy chain family member 5)
- itih3 (inter-alpha-trypsin inhibitor heavy chain 3)

Further genes annotated to more specific terms (10):
cemip2, gusb, has-rs, has1, has2, hyal1, hyal2, hyal4, spam1, zbtb40

GO term: hyaluronan metabolic process
The chemical reactions and pathways involving hyaluronan, the naturally occurring anionic form of hyaluronic acid. Hyaluronan is a type of non-sulfated glycosaminoglycan composed of the repeating disaccharide unit beta(1,4)-D-glucuronic acid-beta(1,3)-N-acetyl-D-glucosamine.
Identifier: GO:0030212
Synonyms: hyaluronan metabolism
Parent terms: is a glycosaminoglycan metabolic process
Child terms with annotated genes: hyaluronan biosynthetic process (4); hyaluronan catabolic process (6)
